Organism: Bos taurus
Source: Gene Ontology annotations
Aspect: biological process
Evidence codes: IEA electronic annotation; ISS sequence or structural similarity

Genes annotated directly (4):
- CDH26 (cadherin 26): involved in, IEA
- NKG7 (natural killer cell granule protein 7): involved in, ISS
- RSAD2 (radical S-adenosyl methionine domain containing 2): involved in, ISS; IEA
- STOML2 (stomatin like 2): involved in, ISS

Further genes annotated to more specific terms (22):
GPR183, IL10, TBX21, IRF4, ICOS, CTSV, SEMA4A, BATF, IL6, TBK1, ASCL2, MYB, IL21, TMEM98, IL12B, NFKBIZ, LY9, KMT2A, MTOR, IL12A, STAT3, PDP2

GO term: CD4-positive, alpha-beta T cell activation
The change in morphology and behavior of a CD4-positive, alpha-beta T cell resulting from exposure to a mitogen, cytokine, chemokine, cellular ligand, or an antigen for which it is specific.
Identifier: GO:0035710
Parent terms: is a alpha-beta T cell activation
Child terms with annotated genes: CD4-positive, alpha-beta T cell differentiation (23)
